microRNA set: HSD11B1
Species: Homo sapiens
Database: miEAA, miRTarBase mature

microRNAs (2):
hsa-miR-26b-5p, hsa-miR-335-5p
